Organism: Schizosaccharomyces pombe
Source: Gene Ontology annotations
Aspect: molecular function
Evidence codes: IBA biological aspect of ancestor; IEA electronic annotation

Genes annotated directly (1):
- mge1 (GrpE domain-containing chaperone mge1): enables, IEA; IBA

Genes annotated directly: enables, IBA (6):
bag101 bag102 fes1 lsh1 pss1 sil1

GO term: adenyl-nucleotide exchange factor activity
Binds to and stimulates the hydrolysis and exchange of adenyl nucleotides by other proteins.
Identifier: GO:0000774
Parent terms: is a ATPase regulator activity
